Structure: medullary component of mesenchymal stroma
Species: Mus musculus
Database: Alliance of Genome Resources curated wild-type expression
Identifier: EMAPA:29014
Parent terms: part of mesenchymal stroma of ovary
Aspect: anatomical structure

Genes expressed here (9):
- Col18a1 (collagen, type XVIII, alpha 1): (TS23, RNA in situ)
- Col6a1 (collagen, type VI, alpha 1): (TS23, RNA in situ) PMID:17452023
- Ndrg2 (N-myc downstream regulated gene 2): (TS28, immunohistochemistry) PMID:16520977
- Nid1 (nidogen 1): (TS25, RNA in situ) PMID:15162516
- Nid2 (nidogen 2): (TS25, RNA in situ) PMID:15162516
- Rarb (retinoic acid receptor, beta): (TS25, RNA in situ) PMID:15162516
- Sned1 (sushi, nidogen and EGF-like domains 1): (TS25, RNA in situ) PMID:15162516
- Tcf21 (transcription factor 21): (TS25, RNA in situ) PMID:15162516
- Tnc (tenascin C): (TS25, RNA in situ) PMID:15162516
